Organism: Danio rerio
Source: Gene Ontology annotations
Aspect: biological process
Evidence codes: IBA biological aspect of ancestor

Genes annotated directly (1):
- c1qtnf13 (C1q and TNF related 13): involved in, IBA

GO term: positive regulation of interleukin-6-mediated signaling pathway
Any process that increases the rate, frequency or extent of an interleukin-6-mediated signaling pathway.
Identifier: GO:0070105
Synonyms: positive regulation of IL-6-mediated signaling pathway; positive regulation of interleukin-6-mediated signalling pathway
Parent terms: is a positive regulation of cytokine-mediated signaling pathway; is a regulation of interleukin-6-mediated signaling pathway
Regulates: positively regulates interleukin-6-mediated signaling pathway
